# abnormal vestibular saccular macula morphology

Organism: Mus musculus
Source: Mouse Genome Informatics, Mammalian Phenotype annotations of single-gene genotypes

any structural anomaly of the oval neuroepithelial sensory receptor in the anterior wall of the saccule; hair cells of the neuroepithelium support the statoconial membrane and have terminal arborizations of vestibular nerve fibers around their bodies

Genes whose perturbation gives this phenotype (7):
- Atf2 (activating transcription factor 2): Atf2<tm1Glm>/Atf2<tm1Glm> PMID:8538792
- Atg4b (autophagy related 4B, cysteine peptidase): Atg4b<Gt(A029E06)Wrst>/Atg4b<Gt(A029E06)Wrst> PMID:20577052
- Dlx5 (distal-less homeobox 5): Dlx5<tm1Levi>/Dlx5<tm1Levi> PMID:12142028
- Gbx2 (gastrulation brain homeobox 2): Gbx2<tm1.1Mrt>/Gbx2<tm1.1Mrt> PMID:15829521
- Hoxa1 (homeobox A1): Hoxa1<tm1Ipc>/Hoxa1<tm1Ipc> PMID:11528388
- Otog (otogelin): Otog<vbd>/Otog<vbd> PMID:26636018
- Pax2 (paired box 2): Pax2<tm1Pgr>/Pax2<tm1Pgr> PMID:15242798

Further genes annotated to more specific terms (14):
Cdh23, Espn, Grxcr1, Hmx3, Kcne1, Kcnj10, Myo6, Myo7a, Pcdh15, rg, Slc26a4, Tmc1, Tmie, Ush1g

Identifier: MP:0004330
Synonyms: abnormal macula sacculi; abnormal saccular macula morphology
Parent terms: is a abnormal vestibular saccule morphology
Child terms with annotated genes: vestibular saccular macula degeneration (14)
